Organism: Homo sapiens
Source: Harmonizome dataset Phosphosite Textmining Biological Term Annotations
Set type: biological term
Association: protein-biological term associations by occurrence of biological term in abstracts of publications describing phosphosite on protein
Measurement: association by text-mining

Genes (255):
ITGB1, ITGB4, CDC25C, LIFR, BTK, PXN, VCP, SH2D2A, FCGR2C, NR4A1, RUFY1, FOXO1, MAPK1, CDK1, CTNND1, KRT8, AICDA, MAGEA11, ITGB3, WAS, TPH1, CDKN1B, CD200R1, GCH1, KLF10,
MAP4K1, TPH2, SHC1, LILRB2, H3-3A, IL16, RPS6, ATF2, HSPB1, SELP, C5AR1, ITGA4, GRK6, CD34, SRF, ITK, SP1, DEF6, CDCP1, PDGFRB, ICAM3, ETS2, PTPRJ, FES, SASH3,
STK17B, CDK2, CORO1A, CD28, SERPINA1, DBNL, ESR1, SRC, CD3G, POLR1G, CHEK1, VAV1, SSB, STK39, GSK3B, HDAC5, MYH9, RAG2, MAPK11, PTK2B, RB1, CD46, ZAP70, CD19, EZR,
CD79A, SKAP1, RELA, MDM2, EIF4EBP1, IGF1R, PRKCB, H3C1, RELB, ETS1, F5, ITGAL, CAV1, STAT5A, LCP1, MAP2K2, FCGR2A, F3, FOSL1, FEN1, PRKCD, PTPN22, DGKA, SIT1, MAPK9,
IL6ST, DPYSL2, CAMK4, AR, GLO1, TFRC, CTLA4, CD22, HAVCR2, KLRC1, MAP2K1, COL4A3, LAT, CD1D, PLCG2, TPD52, APC, PIK3R1, FCGR2B, CD226, ITGB2, CEACAM1, BLNK, CDKN1A, XRCC6,
MYD88, CSK, VIM, PTPN7, CEBPA, RDX, LIME1, CHUK, RAPGEF2, HEXIM1, INPP5D, SLC14A2, MTOR, G3BP1, ARRB1, ERBB3, BAD, POLD3, CRKL, BCL6, TNFRSF1B, HDAC7, MSN, STK11, HLA-B,
PRKCA, ANP32B, MAPK3, CARD11, LIG1, RIN1, LPXN, SIGLEC10, HLA-A, RPS6KB1, RBL2, HSH2D, SPN, MCM3AP, AKT1, MAP2K4, DUSP3, EGFR, PTPN6, TP73, PHF20, CBLB, HABP4, TNFRSF1A, PROM1,
LCK, RAD18, NFKB2, CDC6, TAB2, ELAVL1, PRKCQ, PIK3AP1, CBL, MARCKSL1, CD33, CHN2, NPM1, MAPK14, GAB2, CD5, WIPF1, PLXNB1, SLAMF1, S100A9, ENPP1, ERBB2, MUTYH, STAT1, PTK2,
ENG, SH2B3, EPOR, PLD1, XRCC5, PLCG1, ITGAM, PDPK1, MYC, BCL10, MAP3K8, TP53, PRKD2, BAX, PRKD1, DAPP1, FOXO3, GSK3A, CDH5, CD247, ITGA3, HCLS1, LY9, NFKBIA, LCP2,
ACP1, MAP3K3, PCNA, TACSTD2, STAT4, PECAM1, IFI16, SYK, STAT3, SH3BP2, FYB1, ITPR1, PRL, DCLRE1C, PAG1, CD84, RAF1, CD300A, CD6, LGALS3, BRAF, FYN, ADD1, CD3E, STMN1,
CIITA, MAPK8, MAPRE3, IKBKB, PTPRC

Gene set: antigen
Any substance that stimulates an immune response in the body, such as through antibody production or by presentation to a T-cell receptor after binding to a major histocompability complex (MHC). (Chemical Entities of Biological Interest Ontology, CHEBI_59132)
